Relations of Homo sapiens RABGAP1L in curated interaction databases, through Pathway Commons

RABGAP1L interacts with ACAP1 (IntAct/BioGRID) [PMID 25814554]; ACOT7 (IntAct/BioGRID) [PMID 28514442]; ARFGAP1 (IntAct/BioGRID) [PMID 25814554]; BFSP1 (BioGRID) [PMID 33961781]; BMAL1 (IntAct/BioGRID) [PMID 27173435]; C19orf38 (BioGRID) [PMID 33961781]; C9orf43 (IntAct/BioGRID) [PMID 25814554]; CASK (IntAct/BioGRID) [PMID 32707033]; CASP6 (IntAct) [PMID 32814053]; CAVIN1 (IntAct/BioGRID) [PMID 27173435]; CCDC88A (BioGRID) [PMID 35320721]; CCDC93 (IntAct/BioGRID) [PMID 27173435]; CCHCR1 (IntAct/BioGRID) [PMID 27173435]; CFTR (IntAct) [PMID 36012204]; CLOCK (IntAct/BioGRID) [PMID 27173435]; CLTA (BioGRID) [PMID 34079125]; CORO1A (IntAct/BioGRID) [PMID 26186194, 28514442, 33961781]; CYB5A (IntAct/BioGRID) [PMID 28514442, 33961781]; DBN1 (IntAct/BioGRID) [PMID 25814554]; DLK2 (IntAct/BioGRID) [PMID 28514442, 33961781]; DZIP3 (IntAct/BioGRID) [PMID 27173435]; ECSCR (BioGRID) [PMID 33961781]; EIPR1 (IntAct/BioGRID) [PMID 27173435]; EXOC1 (IntAct/BioGRID) [PMID 28514442, 33961781]; FAR1 (BioGRID) [PMID 35320721].
RABGAP1L interacts with GABARAPL1 (BioGRID) [PMID 22354992]; GGA1 (IntAct/BioGRID) [PMID 28514442, 33961781]; GIT2 (IntAct/BioGRID) [PMID 27173435]; GOLGA5 (IntAct/BioGRID) [PMID 27173435]; GRIPAP1 (IntAct/BioGRID) [PMID 27173435]; GYPA (BioGRID) [PMID 33961781]; HAUS6 (IntAct/BioGRID) [PMID 27173435]; HELLS (BioGRID) [PMID 35320721]; HEXIM1 (BioGRID) [PMID 29845934]; HMG20A (IntAct/BioGRID) [PMID 27173435]; HMGXB4 (IntAct/BioGRID) [PMID 26496610]; HOXA4 (BioGRID) [PMID 33961781]; HOXC4 (IntAct/BioGRID) [PMID 26186194, 28514442, 33961781]; HOXD13 (BioGRID) [PMID 33961781]; IFI16 (BioGRID) [PMID 35320721]; IFITM3 (BioGRID) [PMID 34709727]; INSYN1 (BioGRID) [PMID 33961781]; JUNB (BioGRID) [PMID 35320721]; JUP (BioGRID) [PMID 35831314]; KCNK3 (IntAct) [PMID 36012204]; KDM1A (IntAct/BioGRID) [PMID 27173435]; KIF14 (BioGRID) [PMID 31586073]; KIF20A (BioGRID) [PMID 31586073]; KRT37 (BioGRID) [PMID 33961781]; LAMP2 (IntAct) [PMID 32814053].
RABGAP1L interacts with LAMP3 (BioGRID) [PMID 34079125]; LIN7B (BioGRID) [PMID 33961781]; LIN7C (BioGRID) [PMID 33961781]; LSM4 (BioGRID) [PMID 29395067, 33961781, 35320721]; MAP1LC3A (BioGRID) [PMID 22354992]; MAPK8IP2 (IntAct/BioGRID) [PMID 25814554]; MAX (IntAct/BioGRID) [PMID 27173435]; MECOM (IntAct/BioGRID) [PMID 25814554]; MLF1 (IntAct/BioGRID) [PMID 28514442, 33961781]; NCKAP5L (IntAct/BioGRID) [PMID 27173435]; NUF2 (IntAct/BioGRID) [PMID 27173435, 33961781]; NXF1 (BioGRID) [PMID 22658674]; OIP5 (IntAct/BioGRID) [PMID 27173435]; PFN1 (BioGRID) [PMID 34079125]; PHF21A (IntAct/BioGRID) [PMID 27173435]; PHLDB3 (IntAct/BioGRID) [PMID 27173435]; PKN3 (IntAct/BioGRID) [PMID 27173435]; PRPF40A (IntAct) [PMID 32814053]; PSMD9 (IntAct/BioGRID) [PMID 27173435]; PXDC1 (IntAct/BioGRID) [PMID 28514442, 33961781]; RAB11A (BioGRID) [PMID 34079125, 37232246]; RAB13 (BioGRID) [PMID 16923123]; RAB25 (BioGRID) [PMID 37232246]; RAB27B (BioGRID) [PMID 35320721]; RAB34 (BioGRID) [PMID 16923123].
RABGAP1L interacts with RAB35 (BioGRID) [PMID 34079125]; RAB36 (BioGRID) [PMID 16923123]; RAB4A (BioGRID) [PMID 34079125]; RAB9A (BioGRID) [PMID 34079125]; RABEP1 (IntAct/BioGRID) [PMID 27173435]; RABGAP1 (IntAct/BioGRID) [PMID 20562859, 35271311]; RABGEF1 (IntAct/BioGRID) [PMID 27173435]; RB1 (IntAct/BioGRID) [PMID 25814554]; RCOR1 (IntAct/BioGRID) [PMID 27173435]; RFTN1 (IntAct/BioGRID) [PMID 28514442, 33961781]; RFTN2 (IntAct/BioGRID) [PMID 28514442, 33961781]; RIGI (BioGRID) [PMID 32513696]; RNASEH2B (IntAct/BioGRID) [PMID 26496610]; RPRD1A (IntAct/BioGRID) [PMID 27173435]; RPS12 (BioGRID) [PMID 35831314]; RSAD2 (BioGRID) [PMID 33961781]; SFN (IntAct/BioGRID) [PMID 36931259]; SGF29 (IntAct/BioGRID) [PMID 26186194, 28514442, 33961781]; SHMT2 (BioGRID) [PMID 22658674]; SNF8 (BioGRID) [PMID 35320721]; STRN (IntAct/BioGRID) [PMID 27173435]; STX7 (BioGRID) [PMID 34079125]; SYCE1 (BioGRID) [PMID 33961781]; SYMPK (BioGRID) [PMID 35320721]; TACSTD2 (BioGRID) [PMID 33961781].
RABGAP1L interacts with TCF12 (BioGRID) [PMID 35320721]; TFPT (IntAct/BioGRID) [PMID 27173435]; THAP11 (IntAct/BioGRID) [PMID 27173435]; TRIM11 (IntAct/BioGRID) [PMID 28514442, 33961781]; TRIM67 (BioGRID) [PMID 36215168]; TRO (IntAct/BioGRID) [PMID 28514442, 33961781]; TSPAN2 (IntAct/BioGRID) [PMID 25814554]; TUFT1 (IntAct/BioGRID) [PMID 26186194, 27173435, 28514442, 33961781]; UQCC2 (IntAct/BioGRID) [PMID 25814554]; VIPR2 (IntAct/BioGRID) [PMID 28514442, 33961781]; VIRMA (BioGRID) [PMID 29507755]; VPS33A (BioGRID) [PMID 35320721]; VPS50 (IntAct/BioGRID) [PMID 27173435]; VPS51 (IntAct/BioGRID) [PMID 27173435]; VPS53 (IntAct/BioGRID) [PMID 27173435]; WDFY3 (IntAct/BioGRID) [PMID 25814554]; XAB2 (BioGRID) [PMID 35320721]; YEATS4 (IntAct/BioGRID) [PMID 27173435]; YWHAG (IntAct/BioGRID) [PMID 36931259]; YWHAH (IntAct/BioGRID) [PMID 36931259]; ZFP91 (BioGRID) [PMID 35320721]; ZNF365 (BioGRID) [PMID 33961781].